Organism: Homo sapiens
Source: ChEA3 tissue library, pancreas
Content: genes co-expressed with the factor in samples of this tissue

Co-expressed genes (300):
COLEC11, TNFAIP6, CTC-260F20.3, RP11-758I14.3, AC018892.9, RPL32P34, ATG10, SMDT1, CTD-2550O8.5, FAM133DP, RP1-37E16.12, ATP5F1AP2, RP11-864N7.2, DDTL, ZNF90, LYRM9, RPL12P37, SMIM11, RP11-558O12.1, RP11-208P4.1, FTLP4, SPCS1, COXFA4L2, ACYP2, BMS1P11,
RPL15, CTHRC1, FSCN3, OR7E28P, RPL12, AK1, CIMIP6, RABAC1, FKBP7, RPL17-C18orf32, SMIM24, LRRC75A, HOPX, YBEY, CATIP, CCL11, ATP6V1C2, DGCR6, NBDY, NKAPL, MSC, SPDYA, RP11-385J1.3, IGFBP7, NMRK1,
MGC2752, POLR2J, AL928654.7, AP000568.2, CCDC152, AC016708.2, DEMA1, PEX39, TOMM7, ZNF706, RPS28, ARMCX7P, DMRTC1B, RPL10AP3, CNTD1, FGF7, SMIM20, RSPH9, FTLP8, RPL3P4, CYB5A, RP11-691N7.6, RP11-87C12.2, SERF1A, RP11-193E15.4,
HIGD2A, CEP15, RP11-10D7.5, JOSD2, SELENOM, LENG1, RP11-941H19.1, FABP5, ZSWIM7, RPL31P59, RPL36A-HNRNPH2, CHCHD5, PIGP, RAB3A, RP11-195F19.5, RWDD1, FKBP11, RNF7, RPLP1, ZBED11, SMIM19, SEC61B, FAM229B, TCEAL7, CMC1,
ANKRD19P, PLGRKT, KRT222, TIMM13, PGF, OCIAD2, PACRG, MCMDC2, TCEAL3, PCP4, ANAPC11, ALKBH7, AP2S1, CAMLG, FDX2, CNBD2, NDUFB6, GUSBP3, DMAC1, AL592183.1, MICOS13, CIMIP2A, SPINK2, MMP24OS, BEX5,
PHKG1, DCTN3, LSMEM2, ATAD3C, RP11-32P22.1, STMN2, RNASEK-C17orf49, H1-9P, A1BG, CTC-451P13.1, MRPL34, ENG, NACA4P, RP11-221H10.2, RP11-722G7.1, CTD-2302E22.1, COMMD6, MPC1, SLC25A52, BRK1, BLOC1S1, MAP1LC3C, RPL12P39, TNFRSF4, GNG10,
SMIM29, NAP1L6P, MRPL53, RPL10P5, CFHR1, CTC-559E9.2, RTBDN, RP11-331G2.6, HMGN3, NDUFC2-KCTD14, RP11-1099M24.7, MRPS33, UQCC2, NKX2-2, RBX1, RP11-566K19.12, RP11-49K24.6, SPRYD7, COX7A2L, RIIAD1, CISD3, RP11-756G12.1, SPON2, CENPBD2P, NPC2,
SNX22, DAPL1, PCDH11Y, HIC1, ZNF576, RPL15P21, BEX4, RP11-346C16.1, S100B, CMB9-22P13.1, PTCD1, DCTN6, HSPB9, NDUFB4, CMTM8, TRAPPC2B, DYNLT2B, NDUFAF3, PRRG2, FMC1, TRAPPC6A, SYNGR4, TCEAL1, VMA22, TMEM176B,
IER3IP1, MPLKIP, RP11-317G22.2, RPL32, PTRHD1, RP11-452N17.1, SHISAL2B, THAP7, ZNG1B, RP11-170N16.1, SCGB2A1, RP3-393E18.1, GNG7, LRRC69, EVA1A, C19orf73, PTS, ARLN, MTCP1, CCDC107, SPACA9, ANKRD39, CYSTM1, CRYAB, HYPK,
TTC32, LSM7, PSENEN, SDSL, ARL3, C18orf32, SLC25A4, C19orf53, PIN4, COA5, TMEM208, KRABD1, RNASEH2C, RPL12P19, P2RX6P, WDR83OS, NUPR1, RMND5B, UQCR10, NECAB1, JAGN1, HSD17B14, IDNK, RPS19BP1, TMEM223,
MGST3, RPL14, CD248, NDUFC2, COX17, CCL26, CABCOCO1, SWSAP1, COA8, CCR10, NDUFB9P3, PPIC, CH17-8C20.5, COMMD3, NDUFB7, IAH1, EIF1B, SYCE3, H2AJ, MRPL54, IHO1, PDGFRB, HSD11B1L, MIEN1, QDPR,
RPL12P12, SMCO4, MRPL57, TMEM219, TMEM176A, RP11-434D12.1, RP11-111F5.5, SMIM26, RP13-235E23.1, MAGIX, RPS4XP23, ATP5F1E, NFU1, PHPT1, BEX1, NDUFA2, NTAQ1, VKORC1, LSM1, CLEC11A, TCEAL8, GSTA5, MAG, CCDC28B, IFT20

Transcription factor: FOXS1 (forkhead box S1)
